Organism: Mus musculus
Source: miEAA, miRWalk GO mature

microRNAs (4):
mmu-let-7b-5p, mmu-miR-19b-3p, mmu-miR-124-3p, mmu-miR-301b-3p

microRNA set: GO0032237 activation of store operated calcium channel activity
